Organism: Dictyostelium discoideum
Source: Gene Ontology annotations
Aspect: cellular component
Evidence codes: IBA biological aspect of ancestor

Genes annotated directly (2):
- recA (DNA recombination protein): part of, IBA
- DDB_G0274901 (hypothetical protein): part of, IBA

GO term: DNA polymerase V complex
A DNA polymerase complex that contains two UmuD' and one UmuC subunits, and acts in translesion DNA synthesis.
Identifier: GO:0009355
Parent terms: is a DNA polymerase complex
